Set: hsa-miR-1202
Species: Homo sapiens
Database: Harmonizome dataset TargetScan Predicted Nonconserved microRNA Targets
Description: microRNA 1202. microRNAs (miRNAs) are short (20-24 nt) non-coding RNAs that are involved in post-transcriptional regulation of gene expression in multicellular organisms by affecting both the stability and translation of mRNAs. miRNAs are transcribed by RNA polymerase II as part of capped and polyadenylated primary transcripts (pri-miRNAs) that can be either protein-coding or non-coding. The primary transcript is cleaved by the Drosha ribonuclease III enzyme to produce an approximately 70-nt stem-loop precursor miRNA (pre-miRNA), which is further cleaved by the cytoplasmic Dicer ribonuclease to generate the mature miRNA and antisense miRNA star (miRNA*) products. The mature miRNA is incorporated into a RNA-induced silencing complex (RISC), which recognizes target mRNAs through imperfect base pairing with the miRNA and most commonly results in translational inhibition or destabilization of the target mRNA. The RefSeq represents the predicted microRNA stem-loop. [provided by RefSeq, Sep 2009] (NCBI Entrez Gene Database, 100302259)
Link: http://www.targetscan.org/cgi-bin/targetscan/vert_70/targetscan.cgi?mirg=hsa-miR-1202
Set type: microRNA
Association: target gene-microRNA associations predicted using nonconserved miRNA seed sequences
Measurement: association by computational motif search

Genes (360):
ZDHHC21, MS4A12, TNMD, LILRA5, DNAJB6, HLA-DRA, NUMBL, RRN3, C5orf63, SLC26A8, HNF4A, GPAM, CREM, SARAF, SLAMF9, SERPINB4, SERPINB3, ZNF195, CRYGC, RRP1B, TAP2, NGLY1, SELENOT, ZNF365, ZNF664-RFLNA,
RBFA, KRT9, COL5A1, CEP72, KIAA1549, SYNE2, RPH3AL, NPAP1, RFLNA, DUOX2, CDH5, LYRM9, TMEM263, FAM133A, GRAP, PLAAT4, CFAP300, SHE, KBTBD13, CLHC1, MRRF, SEC24B, BOC, LMOD1, VPS52,
CSRNP3, TNF, TMEM105, DRC4, CLEC3A, TMEM209, KLHL40, MGME1, SSR2, LGALS7B, PTGIS, LGALS7, ASCL2, ZNF177, ZNF559-ZNF177, ZNF419, PRMT2IP, SRP19, TMOD1, MFRP, NOD1, FAM219B, PVR, PAPLN, C1QTNF5,
BAIAP2L2, ZNF471, ZNF598, MAP4K3, TMEM129, ZFYVE27, SULT4A1, DBNDD1, NLRP1, TMEM215, SLC25A45, A1CF, RRP7A, RAB1A, NEK8, ERG, NAAA, RFFL, BBX, CLEC6A, TMC5, LYPD5, FOXF2, BAP1, SIGLEC5,
KRTAP17-1, ABLIM1, CCR5, RAB17, ARPC2, RALGAPA2, UBA5, MAN2B2, ZNF202, MON1B, PJA2, IPMK, TMEM200B, BIVM, PDLIM7, PAXBP1, ANKRD45, SNX21, ARG1, DUOX1, ISLR, VTI1A, STAR, BFAR, GLP1R,
TMEM94, MRPS35, FBXL16, SYNPO2, ATP8B3, FIBCD1, FLT1, LARP4, MRPS23, EIF1AD, DIRAS1, DNAJA1, ZNF766, TBC1D26, MRPL52, ZNF684, PPIF, NUAK1, KDM4A, EEIG1, GPN2, EBPL, B2M, PIK3IP1, PCDH17,
PPP1CB, SLC26A7, IMPA1, PPARA, PHETA1, MOCS1, TRMT9B, NDFIP2, SPIB, FERRY3, NKAIN1, CHD5, B3GAT1, FAM124A, C1orf216, KEL, PIK3CG, PYGB, CASP14, KCNT2, PROK2, NTSR2, LNP1, GYG2, GNGT1,
ZNF234, LGALS8, TLE3, CELF3, PMPCA, GATA4, TRNT1, SULT1A3, MYPN, FANCF, ZNF197, SULT1A4, PIGR, NUDT13, PRKCB, DDX56, THBD, SEL1L, CDHR3, NUDT16, LEP, MAP3K9, SLC51A, PDHB, MIF4GD,
RND1, SMG5, RAP2A, IQSEC1, KIAA0319, ZNF518A, ZWINT, SLC35H1, SLC25A23, MPZL1, CAMTA1, LARGE1, UBE2D4, RIMBP2, MED23, PTPN20, NADK, TRAK2, WIZ, EDARADD, EPB41L2, ZNF610, MAST3, USH2A, CNST,
FERMT1, PSMA1, PLCXD2, GNAI3, EMC7, MYRF, SPIRE1, NMUR2, FZD3, ENTREP2, MLXIPL, SMIM17, SNAI3, LRRC19, SESN1, SIGLEC14, C2orf68, FCRL5, IMMP2L, HTR3B, REEP5, SLC18A2, ZNF169, CYLC2, PRRC2C,
ATP2C1, SNU13, RELL1, ZFPL1, DDX3Y, NFKBIE, ZNF639, MAF, MAX, POLR3K, ZNF540, TSPAN17, MAP1LC3C, ZFP1, TPP1, PTPN7, ZFP30, NUDT12, NFAT5, TBCC, LBP, CTPS2, PXK, PAIP2B, PTCHD1,
HS2ST1, KDM4C, ENTREP3, EDEM1, LY6K, JAK1, ENOSF1, ARHGAP35, CTSB, FLT4, PFKFB4, OXNAD1, PPIA, RNPEP, SLC38A1, C3orf62, HTR2A, MID1IP1, JMJD7, LRRC15, LYSMD4, C14orf119, ADAM18, GFRA4, DUSP2,
DIO1, MIR646HG, LTBP2, APC2, FAM13B, LEFTY2, KRTAP13-1, EFNB2, TBC1D24, PIP5K1A, PMM2, UBL4A, LBX2, HCP5, NPHP3, ZNF775, UAP1L1, AIFM3, RNF11, SLC25A48, ZBTB47, RIT1, TMPRSS13, AOPEP, CCDC169,
DHRS4L2, ERO1B, DMRTC2, TRMT5, APTX, SEPTIN6, SARM1, TTLL10, ERBB2, BBOF1, NKD2, BMP7, SUPT7L, ECM2, DHRS7B, MYO5A, TNFRSF11A, ZP4, JRK, AGXT, CDC42SE2, RBM47, PPM1E, LIMCH1, MFSD12,
OXTR, TP53, CAND1, ATP10D, DUSP10, NAA25, SMURF1, PLTP, DHRS12, P2RX4
